# MP_ABNORMAL_LANGERHANS_CELL_MORPHOLOGY

Organism: Mus musculus
Source: MSigDB 2026.2.Mm, Mammalian Phenotype Ontology

any structural anomaly of a stellate dendritic cell of myeloid origin, that appears clear on light microscopy and has a dark-staining, indented nucleus and characteristic inclusions (Birbeck granules) in the cytoplasm; Langerhans cells are found principally in the stratum spinosum of the epidermis, but they also occur in other stratified epithelia and have been identified in the lung, lymph nodes, spleen, and thymus

Members (14):
- Mgl2 (macrophage galactose N-acetyl-galactosamine specific lectin 2)
- Tnfsf11 (tumor necrosis factor (ligand) superfamily, member 11)
- Runx3 (runt related transcription factor 3)
- Ahr (aryl-hydrocarbon receptor)
- Il34 (interleukin 34)
- Hpse (heparanase)
- Hbs1l (Hbs1-like (S. cerevisiae))
- Itgb6 (integrin beta 6)
- Csf1 (colony stimulating factor 1 (macrophage))
- Chd9 (chromodomain helicase DNA binding protein 9)
- Cd207 (CD207 antigen)
- Csf1r (colony stimulating factor 1 receptor)
- Tgfb1 (transforming growth factor, beta 1)
- Ttc7 (tetratricopeptide repeat domain 7)

Exact source: MP:0008117
